GO term: negative regulation of lipopolysaccharide-mediated signaling pathway
Species: Sus scrofa
Database: Gene Ontology annotations
Description: Any process that stops, prevents, or reduces the frequency, rate or extent of signaling in response to detection of lipopolysaccharide.
Identifier: GO:0031665
Synonyms: down regulation of lipopolysaccharide-mediated signaling pathway; down-regulation of lipopolysaccharide-mediated signaling pathway; downregulation of lipopolysaccharide-mediated signaling pathway; negative regulation of lipopolysaccharide-mediated signalling pathway; negative regulation of LPS-mediated signaling pathway
Parent terms: is a negative regulation of response to biotic stimulus; is a negative regulation of signal transduction; is a regulation of lipopolysaccharide-mediated signaling pathway; is a negative regulation of response to external stimulus
Regulates: negatively regulates lipopolysaccharide-mediated signaling pathway
Child terms with annotated genes: tolerance induction to lipopolysaccharide (2)
Aspect: biological process
Evidence codes: IEA electronic annotation; ISS sequence or structural similarity

Genes annotated directly (5):
- CACTIN (cactin, spliceosome C complex subunit): involved in, IEA
- LTF (lactotransferrin): involved in, ISS
- NFKBIL1 (NFKB inhibitor like 1): involved in, IEA; ISS
- PTPN6 (protein tyrosine phosphatase non-receptor type 6): involved in, IEA
- TRIB1 (tribbles pseudokinase 1): involved in, IEA

Further genes annotated to more specific terms (2):
- ACOD1 (aconitate decarboxylase 1)
- TNFAIP3 (TNF alpha induced protein 3)
